Organism: Homo sapiens
Source: Probes & Drugs

Targets (9):
- AMPC: biochemical pActivity 4.35
- DNAB: biochemical pActivity 5.81
- KCNQ2 (potassium voltage-gated channel subfamily Q member 2): cellular pActivity 5.52
- MAPT (microtubule associated protein tau): biochemical pActivity 4.9
- RAD51 (RAD51 recombinase): biochemical pActivity 4.06
- RORC (RAR related orphan receptor C): biochemical pActivity 4.55
- TGR: biochemical pActivity 4.65
- TP53 (tumor protein p53): biochemical pActivity 4.8
- UBE2N (ubiquitin conjugating enzyme E2 N): biochemical pActivity 4.9

Compound: PD231447
